# GOBP_HISTAMINE_PRODUCTION_INVOLVED_IN_INFLAMMATORY_RESPONSE

Organism: Mus musculus
Source: MSigDB 2026.2.Mm, GO biological process

histamine production involved in inflammatory response

Members (11):
Adora3, Btk, Ighe, Lyn, Pla2g3, Rab44, Slc18a2, Snap23, Snx4, Vamp8, Ywhaz

Exact source: GO:0002349
